Set: Pathogenic Escherichia coli infection(Homo sapiens)
Species: Homo sapiens
Database: Harmonizome dataset WikiPathways Pathways 2014
Link: http://www.wikipathways.org/instance/WP2272_r78594
Set type: pathway

Genes (56):
YWHAZ, TUBB8, ARHGEF2, TLR5, TUBA1B, TUBA3E, ROCK2, LY96, TUBBP5, ITGB1, RHOA, ACTB, CD14, ABL1, FYN, CDC42, CTTN, TUBB, TUBA3D, KRT18, ARPC1A, TUBB2A, PRKCA, ARPC3, NCK2,
ARPC2, WASL, CDH1, EZR, TUBB4A, CLDN1, OCLN, HCLS1, TLR4, NCK1, TUBB2B, TUBA1C, YWHAQ, ACTG1, TUBA3C, ARPC5, TUBB3, ARPC4, ROCK1, TUBA4A, TUBAL3, TUBB4B, CTNNB1, TUBA1A, TUBB1,
WAS, TUBA8, TUBB6, ARPC5L, NUCLEOLIN, ARPC1B
